congenital nonspherocytic hemolytic anemia 7
Rattus norvegicus, Rat Genome Database disease ontology annotations

An amino acid metabolic disorder and a congenital nonspherocytic hemolytic anemia that is characterized by decreased levels of cellular glutathione and gamma-glutamylcysteine and hemolytic anemia that has material basis in homozygous or compound heterozygous mutation in the GCLC gene on chromosome 6p12.1.

Identifier: DOID:0111681
Synonyms: CNSHA7; gamma-glutamylcysteine synthetase deficiency; glutamate-cysteine ligase deficiency; hemolytic anemia due to gamma-glutamylcysteine synthetase deficiency
Parent terms: is a autosomal recessive disease; is a congenital nonspherocytic hemolytic anemia; is a amino acid metabolic disorder
Evidence codes: ISO sequence orthology

Genes annotated directly (1):
- Gclc (glutamate-cysteine ligase, catalytic subunit): ISO from CTD; ISO from ClinVar PMID:25741868 | susceptibility, ISO from OMIM
